Organism: Homo sapiens
Source: HGNC gene groups

Members (7):
- LACTB2 (lactamase beta 2)
- PNKD
- ETHE1 (ETHE1 persulfide dioxygenase)
- MBLAC2
- HAGH (hydroxyacylglutathione hydrolase)
- MBLAC1
- HAGHL (hydroxyacylglutathione hydrolase like)

Gene group: MBL domain containing glyoxalase 2 subfamily
References: PMID:26805042.
Identifier: HGNC group 1614
Parent terms: subgroup of Metallo-beta-lactamase fold containing family
